# Thin nail

Organism: Homo sapiens
Source: Human Phenotype Ontology gene annotations

Nail that appears thin when viewed on end.

Genes with this phenotype in their diseases (16):
- EED (embryonic ectoderm development): Cohen-Gibson syndrome (OMIM:617561)
- IFT140 (intraflagellar transport 140): Cranioectodermal dysplasia 5 (OMIM:621180, 2/2)
- SUZ12 (SUZ12 polycomb repressive complex 2 subunit): Weaver syndrome (ORPHA:3447, very frequent)
- CAMK2B (calcium/calmodulin dependent protein kinase II beta): intellectual developmental disorder, autosomal dominant 54 (OMIM:617799, 1/10)
- ALOX12B (arachidonate 12-lipoxygenase, 12R type): autosomal recessive congenital ichthyosis 2 (OMIM:242100, occasional)
- ITPR3 (inositol 1,4,5-trisphosphate receptor type 3): immunodeficiency 133 (OMIM:621254, 1/2)
- NSD1 (nuclear receptor binding SET domain protein 1): Weaver syndrome (ORPHA:3447, very frequent)
- EZH2 (enhancer of zeste 2 polycomb repressive complex 2 subunit): Weaver syndrome (OMIM:277590, 3/3); Weaver syndrome (ORPHA:3447, very frequent)
- IFT122 (intraflagellar transport 122): cranioectodermal dysplasia 1 (OMIM:218330)
- WNT10A (Wnt family member 10A): Schopf-Schulz-Passarge syndrome (OMIM:224750); odonto-onycho-dermal dysplasia (OMIM:257980, 1/3)
- HRAS (HRas proto-oncogene, GTPase): Costello syndrome (OMIM:218040)
- RNU4-2 (RNA, U4 small nuclear 2): neurodevelopmental disorder with hypotonia, brain anomalies, distinctive facies, and absent language (OMIM:620851, 2/21)
- PTBP1 (polypyrimidine tract binding protein 1): STAD syndrome (OMIM:621495, 1/1)
- ALOXE3 (arachidonate epidermal lipoxygenase 3): autosomal recessive congenital ichthyosis 2 (OMIM:242100, occasional)
- ANAPC1 (anaphase promoting complex subunit 1): Rothmund-Thomson syndrome type 1 (OMIM:618625, 2/10)
- TRPS1 (transcriptional repressor GATA binding 1): trichorhinophalangeal syndrome type I (OMIM:190350)

Further genes annotated to more specific terms (3):
MBTPS2, MSX1, RNU12

Identifier: HP:0001816
Synonyms: Thin nails
Parent terms: is a Abnormal nail morphology
Child terms with annotated genes: Thin fingernail (2); Thin toenail (1)
